Disease: congenital myasthenic syndrome 10
Species: Caenorhabditis elegans
Database: Alliance of Genome Resources disease annotations
Description: A congenital myasthenic syndrome characterized by autosomal recessive inheritance of a postsynaptic defect affecting endplate maintenance of the NMJ and development of limb-girdle weakness in the first decade of life that has material basis in homozygous or compound heterozygous mutation in the DOK7 gene on chromosome 4p16.
Identifier: DOID:0110668
Synonyms: CMS10; CMS Ib; congenital muscular dystrophy merosin-positive; congenital myasthenic syndrome type Ib; LGM
Parent terms: is a congenital muscular dystrophy; is a autosomal recessive disease; is a congenital myasthenic syndrome
Evidence codes: IEA electronic annotation

Associated genes (1):
- soc-3 (PH domain-containing protein): implicated via orthology, IEA based on DOK7 (Hsa), Dok7 (Mmu)
